Natural killer cell, Ovary, Ovarian clear cell carcinoma
Homo sapiens, CellMarker 2.0

Cell Ontology: CL:0000623
Papers: A multi-ethnic analysis of immune-related gene expression signatures in patients with ovarian clear cell carcinoma. The Journal of pathology 2021 (PMID 34322886)
Tissue: Ovary
Condition: Ovarian clear cell carcinoma

Marker genes (4):
- CXCR1 (C-X-C motif chemokine receptor 1): experiment (PMID 34322886)
- CR2 (complement C3d receptor 2): experiment (PMID 34322886)
- CCR4 (C-C motif chemokine receptor 4): experiment (PMID 34322886)
- XCL2 (X-C motif chemokine ligand 2): experiment (PMID 34322886)
